Organism: Homo sapiens
Source: Human Phenotype Ontology gene annotations

Genes with this phenotype in their diseases (1):
- RNU4ATAC (RNA, U4atac small nuclear): microcephalic osteodysplastic primordial dwarfism type I (OMIM:210710)

Phenotype: Absent knee epiphyses
Identifier: HP:0006400
Synonyms: Absent knee end part
Parent terms: is a Absent epiphyses; is a Abnormal knee morphology
